# induction of synaptic plasticity by chemical substance

Organism: Homo sapiens
Source: Gene Ontology annotations
Aspect: biological process
Evidence codes: IEA electronic annotation

The process in which a chemical substance activates synaptic plasticity, the ability of synapses to change as circumstances require.

Genes annotated directly (1):
- MAP1B (microtubule associated protein 1B): involved in, IEA

Identifier: GO:0051915
Synonyms: activation of synaptic plasticity by chemical substance
Parent terms: is a positive regulation of synaptic plasticity by chemical substance
